# GABPA (GA binding protein transcription factor subunit alpha)

Organism: Homo sapiens
Source: ChEA3 tissue library, fibroblast
Content: genes co-expressed with the factor in samples of this tissue

Co-expressed genes (300):
ZDHHC20, XPOT, ATP11B, ZNF664, DESI2, AGPS, TM9SF3, RAP2A, KLHL15, CSDE1, STT3B, FBXL3, ACAP2, TCEA1, IPO7, BTBD1, DPY19L1, UBA2, PRKAR1A, NUDT21, LMAN1, CLIC4, OPA1, TNPO1, PANK3,
SEPTIN2, SP1, SRSF1, TOMM20, ZNF146, HSPA13, HS2ST1, TASOR2, XPO1, EDEM3, G3BP2, RPRD1A, OR2C3, DHX40, SP3, FAR1, YME1L1, APPL1, CFAP97, LANCL1, PPP4R3B, TOP2B, NAA50, PDS5A, MTPN,
ZBTB33, NUP133, SCYL2, YES1, TWF1, MIER3, EGLN1, ARPP19, SMCHD1, UHMK1, IPO5, USO1, FAM199X, GLO1, SAMTOR, LARP4, EXOC5, TBC1D14, TMPO, IPMK, SPAG9, SMARCA5, SPCS3, LRPPRC, HNRNPK,
RB1, PPP4R2, RAD23B, HEATR1, PTPRG, STAG1, DPY19L4, NUS1, SPRED1, CAPRIN1, RNF138, IPO11, PCGF5, FBXW11, UBTD2, LTN1, DEK, NCKAP1, PIK3CA, GNG12, MIB1, NUP205, NRAS, KIF5B, ABCE1,
TOMM70, EEIG2, PRKAA1, RBM27, USP12, CCDC117, USP25, SGPP1, CDK14, CERS6, SMAD5, IARS2, FAM20B, RNF11, HAUS6, ST13, TFAM, CANX, AHCTF1, FAM91A1, PJA2, LPGAT1, SLC25A24, PTPDC1, MANEA,
TMX3, G3BP1, SPOPL, DMXL1, ITGAV, GOLPH3, ANO6, EPC2, DDX3X, YAP1, MCMBP, RBL2, DHX9, BPNT2, CAB39, SETD7, GNA13, EIF4B, DLAT, NR1D2, EIF4G2, KDM1B, BLTP3B, CDC27, BACH1,
NUP153, FBXO28, TMEM123, ETF1, ITGB1, UBE2E1, NDC1, LBR, ELP1, API5, CHSY1, ESYT2, ZMYND11, DDX21, TAF4B, PTBP3, POLR2B, NUP155, ACTR2, RPL39, TMED10, CEBPG, AGPAT5, ACBD3, ECPAS,
UBL3, CCDC47, IARS1, UBE3C, SUZ12, RPL4, SERBP1, DDX6, ZW10, PRKDC, MAPK6, ARL5A, PRKD3, ZNF322, RYK, RAB8B, HNRNPU, NAB1, BTAF1, BMI1, LIN9, NEMP1, FEM1B, ATP13A3, DEPDC1,
DIS3, ZNF24, GPD2, ARHGAP19, RBM12, CGGBP1, PKN2, JPT2, GTF2IP14, PLS3, CAND1, RLIM, ARFGEF2, EPS15, ZFYVE9, MAN2A1, EPRS1, SMARCAD1, ARL5B, DCLRE1A, CKAP5, TRIP12, HLTF, WAPL, THAP12,
STRN, RP11-405F3.2, TNKS2, EFR3A, SRPK1, SMIM13, TOP2A, TGFBR1, CUL4B, GOLM1, SEC23A, RASSF8, OSBPL8, LMBRD2, VIRMA, TRUB1, TMEM181, CTNNB1, SPIN1, RANBP2, NUFIP2, CTD-2008P7.5, LMBR1, MAGT1, LGR4,
PPP1CC, DCAF1, ERI2, CBX3, CEP192, IPO8, FSTL1, CHML, WDFY1, XPO4, CPD, OBI1, COPG2, ICE1, PDCD6IP, HECTD1, PBRM1, HYCC1, DDX17, CSE1L, MEX3C, SOCS4, PI4K2B, MTMR6, GXYLT1,
TMED7, PICALM, USP38, SLC39A6, U2SURP, MMGT1, MTX3, WDR82, RRAS2, AP1AR, USP1, HSPA9, CMPK1, PLK4, DCAF17, DNAJC13, CUL5, DENND11, YWHAG, DNAJC10, SETX, NUCKS1, PRKACB, SEC23IP, NUP50
